# multiple mitochondrial dysfunctions syndrome 5

Organism: Xenopus laevis
Source: Alliance of Genome Resources disease annotations
Evidence codes: IEA electronic annotation

A multiple mitochondrial dysfunctions syndrome that is characterized by progressive neurologic deterioration beginning in early infancy, with affected individuals having no psychomotor development and early-onset seizures with neurologic decline and spasticity, and has material basis in autosomal recessive inheritance of homozygous mutation in the iron-sulfur cluster assembly 1 gene on chromosome 9q21.

Associated genes (1):
- isca1.L (iron-sulfur cluster assembly 1 L homeolog): implicated via orthology, IEA based on ISCA1 (Hsa)

Identifier: DOID:0080274
Synonyms: MMDS5
Parent terms: is a autosomal recessive disease; is a multiple mitochondrial dysfunctions syndrome
